# protein-containing complex organization

Organism: Bos taurus
Source: Gene Ontology annotations
Aspect: biological process
Further genes annotated only to more specific terms: 976
Evidence codes: IEA electronic annotation

Any process in which macromolecules aggregate, disaggregate, or are modified, resulting in the formation, disassembly, or alteration of a protein complex.

Genes annotated directly (3):
- CKAP5 (cytoskeleton associated protein 5): involved in, IEA
- UVRAG (UV radiation resistance associated): involved in, IEA
- VAMP8 (vesicle associated membrane protein 8): involved in, IEA

Identifier: GO:0043933
Synonyms: protein complex subunit organisation; protein complex subunit organization
Parent terms: is a cellular component organization
Child terms with annotated genes: protein-DNA-RNA complex organization (1); nuclear pore organization (11); protein-containing complex disassembly (92); protein-containing complex remodeling (15); intermediate filament polymerization or depolymerization (1); protein-containing complex assembly (885); protein-DNA complex organization (131); protein-lipid complex organization (23); protein-RNA complex organization (162)
